# PMC3077082__F2

Organism: Homo sapiens
Source: Harmonizome dataset PFOCR Pathway Figure Associations 2023
Set type: pathway

Microbial manipulation of receptor crosstalk in innate immunity (Pathway Figure Optical Character Recognition, )

Genes (11):
- CD4 (CD4 molecule)
- CLEC5A (C-type lectin domain containing 5A)
- IL10 (interleukin 10)
- IL6 (interleukin 6)
- LSP1 (lymphocyte specific protein 1)
- MYD88 (MYD88 innate immune signal transduction adaptor)
- RAF1 (Raf-1 proto-oncogene, serine/threonine kinase)
- SYK (spleen associated tyrosine kinase)
- TH (tyrosine hydroxylase)
- TLR2 (toll like receptor 2)
- TNF (tumor necrosis factor)

Study: PMC3077082
Link: https://pfocr.wikipathways.org/figures/PMC3077082__F2.html
